Organism: Nakaseomyces glabratus CBS 138
Source: Gene Ontology annotations
Aspect: molecular function
Evidence codes: IEA electronic annotation; IMP mutant phenotype

Genes annotated directly (1):
- GEM1: enables, IMP PMID:36836353

Genes annotated directly: enables, IEA (26):
CAGL0D03454g CAGL0E02607g CAGL0E06292g CAGL0F01529g CAGL0F05269g CAGL0G05764g CAGL0G07689g CAGL0H01265g CAGL0H09746g CAGL0I00858g CAGL0I02332g CAGL0I08195g CAGL0I08327g CAGL0I09306g CAGL0J00715g CAGL0J05412g CAGL0K00429g CAGL0K05511g CAGL0K07832g CAGL0K07986g CAGL0L03652g CAGL0M03817g CAGL0M07546g CAGL0M12122g SUP35
TEF1

GO term: GTPase activity
Catalysis of the reaction: GTP + H2O = GDP + H+ + phosphate.
Identifier: GO:0003924
Parent terms: is a ribonucleoside triphosphate phosphatase activity
